Set: KEGG_ABC_TRANSPORTERS
Species: Homo sapiens
Database: MSigDB 2026.2.Hs, KEGG legacy pathways
Description: ABC transporters. The ATP-binding cassette (ABC) transporters form one of the largest known protein families, and are widespread in bacteria, archaea, and eukaryotes. They couple ATP hydrolysis to active transport of a wide variety of substrates such as ions, sugars, lipids, sterols, peptides, proteins, and drugs. The structure of a prokaryotic ABC transporter usually consists of three components; typically two integral membrane proteins each having six transmembrane segments, two peripheral proteins that bind and hydrolyze ATP, and a periplasmic (or lipoprotein) substrate-binding protein. Many of the genes for the three components form operons as in fact observed in many bacterial and archaeal genomes. On the other hand, in a typical eukaryotic ABC transporter, the membrane spanning protein and the ATP-binding protein are fused, forming a multi-domain protein with the membrane-spanning domain (MSD) and the nucleotide-binding domain (NBD).
Exact source: hsa02010

Members (44):
ABCA1, ABCA10, ABCA12, ABCA13, ABCA2, ABCA3, ABCA4, ABCA5, ABCA6, ABCA7, ABCA8, ABCA9, ABCB1, ABCB10, ABCB11, ABCB4, ABCB5, ABCB6, ABCB7, ABCB8, ABCB9, ABCC1, ABCC10, ABCC11, ABCC12,
ABCC2, ABCC3, ABCC4, ABCC5, ABCC6, ABCC8, ABCC9, ABCD1, ABCD2, ABCD3, ABCD4, ABCG1, ABCG2, ABCG4, ABCG5, ABCG8, CFTR, TAP1, TAP2
